Disease: Stolerman neurodevelopmental syndrome
Species: Drosophila melanogaster
Database: Alliance of Genome Resources disease annotations
Description: A syndrome that is characterized by developmental delay, often with motor and speech delay, mildly impaired intellectual development (in most patients), learning difficulties, and behavioral abnormalities, including autism spectrum disorder and that has material basis in heterozygous mutation in the KDM6B gene on chromosome 17p13.
Identifier: DOID:0081443
Synonyms: KDM6B-RELATED CONDITION; KDM6B-RELATED DISORDERS; NEDCFSA; NEDSST; Neurodevelopmental Disorder with Coarse Facies and Mild Distal Skeletal Abnormalities
Parent terms: is a syndrome; is a Facies; is a Neurodevelopmental Disorders; is a Musculoskeletal Abnormalities
Evidence codes: IEA electronic annotation

Associated genes (1):
- Utx (Utx histone demethylase): implicated via orthology, IEA based on KDM6B (Hsa)
